Gene class: Tissue expression cluster 19: Skeletal muscle - Striated muscle contraction
Species: Homo sapiens
Database: Human Protein Atlas

Genes (214):
ABLIM2, ACHE, ADCY9, AIMP2, ALPK3, AMIGO1, AMPD1, ANKRD23, ASB12, ASB16, ASB2, ASB5, ASB8, AVIL, BAG3, BEST3, BIN1, BTBD6, C1orf21, CA3, CACNB1, CACNG1, CACNG6, CAMTA2, CAND2,
CAP2, CARM1, CASTOR2, CCDC28B, CDH15, CDK16, CDNF, CELF1, CHAF1B, CHMP1B, CHRNA1, CHRNA10, CHRNB1, CHRND, CHRNG, CIROZ, CLTCL1, CNKSR1, CNNM3, COA8, COQ5, COQ8A, CORO6, COX16, CRAT,
CUTC, CYB5R1, DDIT4L, DUSP26, DUSP29, DVL1, DYRK1B, ECPAS, EEF1A2, EGLN1, EIF3J, ENSG00000203546, ENSG00000260914, ENSG00000290149, ERFE, FGF6, FHL3, GAMT, GGT7, HJV, HOXC10, IDI2, IGFN1, ILRUN, IP6K3,
IQSEC2, ITIH6, JPH1, JSRP1, KCNJ11, KCNJ12, KLHL30, KLHL34, KLHL40, KLHL41, KPNA3, LINGO4, LMO1, LPIN1, LRRC30, LRRC38, LSM14B, MACROD1, MAFA, MAMSTR, MAPK12, MAVS, MED14, MKNK2, MN1,
MRLN, MRPL14, MRPL9, MRPS24, MSS51, MYBPC1, MYBPH, MYF6, MYL6B, MYLK2, MYO18A, MYOD1, MYOG, MYORG, NABP2, NANOS1, NEB, NEURL1, NFIC, NKAIN1, NRDC, OPTN, P2RX6, PARP2, PCNT,
PDLIM3, PDPK1, PFKFB1, PGM1, PHKA1, PITX3, POLB, POLR1G, PPDPFL, PPID, PPM1B, PPP1R1A, PPP1R27, PPP1R3F, PPP3CB, PRKAB2, PRKAG3, PSMD3, PTPN4, RABL6, RAD23A, RAPSN, RASA4, RASA4B, RMND5A,
RNF123, RNF146, RPUSD4, RTN2, RWDD2B, RYR1, SBK1, SCN1B, SCN4A, SESN1, SH2B2, SIX1, SIX2, SIX4, SLC25A34, SLC29A2, SLC8A3, SMTNL2, SPTB, SRRD, STAC3, STK25, STRIT1, TBX15, TCEA3,
TEAD4, TEF, TMEM11, TMEM201, TMEM233, TMEM38A, TMEM52, TMEM70, TMOD4, TNNC2, TNNI1, TNNI2, TNNT1, TNNT3, TPM2, TPM3, TRIM63, TRIM7, TRIM72, TTC33, TUBGCP4, UBAC1, UBE2B, UBE2D4, UBE2E3,
UBE2QL1, UBFD1, UCP3, UTP11, VEZT, VGLL2, VPS4A, XIRP2, XTBD1, YBX3, YTHDF1, ZC3H8, ZNF638, ZYG11B
